Disease: Juvenile CLN1 disease
Species: Homo sapiens
Database: Orphanet rare diseases and associated genes
Identifier: ORPHA:699739
Parent terms: is a CLN1 disease

Associated genes (1):
- PPT1 (palmitoyl-protein thioesterase 1): disease-causing germline mutation(s), PMID:32412666 PMID:34733232 PMID:7637805
